Gene list: ventral ectoderm
Species: Drosophila melanogaster
Database: FlyEnrichr library Anatomy GeneRIF
Set type: genes linked to the term through PubMed papers that mention both

Genes (10):
- D (Dichaete)
- neur (neuralized)
- vnd (ventral nervous system defective)
- BEAF-32 (Boundary element-associated factor of 32kD)
- Brd (Bearded)
- zen (zerknullt)
- brk (brinker)
- dl (dorsal)
- Mad (Mothers against dpp)
- zld (zelda)
